microRNA set: CHEK2
Species: Homo sapiens
Database: miEAA, miRTarBase mature

microRNAs (77):
hsa-miR-124-3p hsa-miR-128-3p hsa-miR-1297 hsa-miR-130a-3p hsa-miR-130b-3p hsa-miR-1468-3p hsa-miR-182-5p hsa-miR-19a-3p hsa-miR-19b-3p hsa-miR-205-3p hsa-miR-2053 hsa-miR-2113 hsa-miR-216a-3p hsa-miR-26a-5p hsa-miR-26b-5p hsa-miR-27a-3p hsa-miR-27b-3p hsa-miR-301a-3p hsa-miR-301b-3p hsa-miR-3666 hsa-miR-3680-5p hsa-miR-3681-3p hsa-miR-3691-3p hsa-miR-376c-3p hsa-miR-383-5p
hsa-miR-3919 hsa-miR-3942-3p hsa-miR-4295 hsa-miR-4465 hsa-miR-454-3p hsa-miR-4756-3p hsa-miR-4803 hsa-miR-4999-3p hsa-miR-513a-5p hsa-miR-519a-3p hsa-miR-519b-3p hsa-miR-519c-3p hsa-miR-548a-5p hsa-miR-548ab hsa-miR-548ad-5p hsa-miR-548ae-5p hsa-miR-548aj-5p hsa-miR-548ak hsa-miR-548am-5p hsa-miR-548an hsa-miR-548ap-5p hsa-miR-548aq-5p hsa-miR-548ar-5p hsa-miR-548as-5p hsa-miR-548au-5p
hsa-miR-548aw hsa-miR-548ay-5p hsa-miR-548b-5p hsa-miR-548bb-5p hsa-miR-548c-5p hsa-miR-548d-5p hsa-miR-548f-5p hsa-miR-548g-5p hsa-miR-548h-5p hsa-miR-548i hsa-miR-548j-5p hsa-miR-548n hsa-miR-548o-5p hsa-miR-548q hsa-miR-548w hsa-miR-548x-5p hsa-miR-548y hsa-miR-5582-5p hsa-miR-559 hsa-miR-5694 hsa-miR-5695 hsa-miR-5697 hsa-miR-595 hsa-miR-6074 hsa-miR-6736-3p
hsa-miR-7153-3p hsa-miR-8068
